NXF5 (Homo sapiens): relations recorded in curated interaction databases

NXF5 interacts with ACTB (IntAct/BioGRID) [PMID 28514442]; ACTBL2 (IntAct/BioGRID) [PMID 28514442, 33961781]; CCT3 (BioGRID) [PMID 26186194]; CCT7 (BioGRID) [PMID 26186194]; CCT8 (BioGRID) [PMID 26186194]; CETN3 (BioGRID) [PMID 30251372]; H2BC9 (IntAct/BioGRID) [PMID 30021884]; HSPA6 (BioGRID) [PMID 26186194]; HSPA8 (BioGRID) [PMID 26186194, 33961781]; NR3C1 (BioGRID) [PMID 31182584]; NXF1 (BioGRID/HPRD) [PMID 11566096, 17978099]; PRRC2B (BioGRID) [PMID 34133714].
NXF5 is in a complex with NXT1 (IntAct) [PMID 14681455]; NXT2 (IntAct) [PMID 14681455].